OLIG2 (oligodendrocyte transcription factor 2)
Homo sapiens, ChEA3 tissue library, other lower GI

Content: genes co-expressed with the factor in samples of this tissue

Co-expressed genes (300):
DDX50P2, RPL7AP25, ELK2BP, NHP2P2, OR7E15P, RP11-270L13.1, APOL5, KRT8P2, RP1-212G6.4, SMR3B, SDCBPP3, RP1-96H9.5, ATP5MFP3, RPS6P7, KASH5, AC105399.2, DUX4L9, RP11-551L14.7, RPS3AP9, RP11-370B6.1, RPSAP55, AC013470.6, KRT18P22, RP1-290I10.2, RPS24P8,
OR7E125P, OR51B5, RP11-53M11.5, KCTD9P6, AL357140.1, KNOP1P1, RP11-298C3.2, ZNF705D, MTND4P11, RP11-546B8.5, RP11-545M17.2, HNRNPA1P57, RNASEH1P1, RP13-36G14.3, FTH1P12, CHCHD4P3, SEC13P1, AC087499.5, MCRIP2P1, HMSD, H2AC8, CICP24, RP11-201K10.3, RPSAP13, RP11-244F12.1,
RP11-536C10.1, PSAT1P1, H3C11, AC098831.4, RP11-489M13.1, RP11-159F24.2, RPL5P12, DCSTAMP, MCEMP1, FPR1, RP11-306I1.1, OSM, SIGLEC5, HK3, SPAG11A, CXCL8, FGR, AC010733.5, AQP9, FPR2, MTATP6P19, GGTLC4P, HCK, IL1R2, C3AR1,
S100A8, NCF2, CSF3R, BCL2A1, S100A9, RP11-356M20.1, NLRC4, AC010900.2, LILRB3, SLC2A3, ITGAM, CDH12P1, CDH12P3, RP11-974F13, S100A12, PIK3R5, PLEK, HMOX1, CCNJP1, KRT18P28, MMP8, RP1-229K20.5, SLC11A1, SLA, NAMPTP1,
ACSL1, MTND5P32, HASPIN, CDH12P4, COX7BP1, BEX1, IL18RAP, CSF2RB, NAMPT, IL1B, MTND3P12, SRGN, CEACAM4, GPR84, RPL23AP97, CXCL5, TREML5P, SAMSN1, RP1-273G13.1, AC004692.5, RP11-305M3.2, PTAFR, CD163, AADACL4, UBBP3,
ARRDC5, SPATA3, TLR2, VSIG4, ALOX5AP, IRAK3, ITGAX, NOG, IL18R1, TREML4, PABPC1P3, VNN2, ITGB2, ALOX5, KRT18P27, TLR8, SELL, PDE1B, MYO1G, RP11-925D8.3, NCF1, SELE, FTH1P3, CD93, ELOBP1,
PIK3AP1, MTCO3P23, KIR2DL5A, DUSP5P1, KIR3DP1, MPL, CXCR1, C19orf38, KRT18P13, PGM5P4, EIF2S2P5, RP11-934B9.3, AL672296.1, CR1, IL1A, PSMC1P10, VDAC1P4, RP11-54D18.2, LILRB2, CD177, TEX46, PREX1, RNF148, TREML2, SIGLEC9,
PTX3, RP11-120K18.3, KIR2DL5B, TMIGD3, LRRC25, ADAM8, TREM1, PGLYRP1, H2BC13, RPS3AP12, CXCL1, LILRA3, CD53, RP4-576H24.2, TNFRSF1B, RP11-641D5.1, PROK2, CCR1, AC079325.6, MLC1, SLC8A2, ADRB2, HSP90B3P, CHST15, HMGN5,
RP11-187C18.3, LCP2, CD177P1, EEF1A1P14, KRTAP10-2, GNA15, PFKFB3, SOCS3, ARG1, SDR42E1P5, SELP, RIPOR2, LYN, THEMIS2, PLAUR, CHCHD2P6, CXCL6, BIN2, PI15, NFKBIA, JAK3, LILRP1, ADGRG3, IL24, GLOD5,
CEBPE, MARCO, CTD-3105H18.16, CHI3L1, ARGFX, CYTH4, LAPTM5, THBS1, TNFAIP3, RPL18P13, ALPG, MYO1F, SLED1, RP3-323B6.1, FUT7, LCP1, RFLNB, GU182355.5, IFNGR2, GMIP, LILRA1, CD14, AGRP, SPI1, XG,
IL17RA, GAPDHP40, PTPN6, ICAM1, HCLS1, MNDA, TRPM2, SMAP2, MMP1, MPC1L, NANOGP1, DSC1, IRAK2, NCF4, H2AC16, TEKT3, CHURC1-FNTB, FERMT3, CCL3, POM121L1P, ITPRIP, CLEC4D, DENND3, NEK11, SPAG11B,
SYT17, PGBDF, NCF1C, CD300LF, LILRA6, KREMEN2, AEN, RETN, IL7R, CXCL3, SIGLEC14, TUBB8P11, NLRP3, RANBP1, CRIP3, GPR42, RP11-552F3.12, FGD3, RP11-676B18.2, GNAL, POLR3DP1, H3C8, RP11-47G11.2, PTPRE, AL365181.1
